# HSF2 (heat shock transcription factor 2)

Organism: Homo sapiens
Source: GTRD 20.06
Method: at least one ChIP-seq meta-cluster of the factor in the promoter, -1000 to +100 bp from the transcription start site

Bound genes (272):
ABCB8, ABCC2, ABHD3, AC004233.1, AC068790.3, AC097641.2, AC103591.3, AC136475.3, AC243960.1, ACHE, AL109610.1, AL360270.3, AL451085.1, ALKBH6, AMMECR1L, ANAPC16, ASCC1, ATPSCKMT, BAG3, BCL2L11, BISPR, BST2, CAPRIN1, CASP4, CASS4,
CCDC117, CCDC121, CCND3, CCT2, CCT4, CCT5, CCT6A, CCT7, CCT8, CDC42BPA, CDK3, CDKL3, CEACAM21, CERT1, CFAP68, CHD1, CHORDC1, CKS1B, CKS2, COMMD1, COX6C, CRYAB, CTDSPL, CXCL9, DARS1,
DAZL, DDX41, DIXDC1, DNAJB4, DNAJB6, DNAJC16, DSE, DUSP3, EARS2, ELOVL5, ELP3, ENGASE, ENKUR, ENSG00000170919, ENSG00000214106, ENSG00000224579, ENSG00000226803, ENSG00000228782, ENSG00000237054, ENSG00000240050, ENSG00000248101, ENSG00000250645, ENSG00000254328, ENSG00000256030, ENSG00000256950,
ENSG00000258529, ENSG00000271991, ENSG00000272657, ENSG00000272801, ENSG00000273345, ENSG00000273433, ENSG00000279691, ENSG00000280187, ENSG00000280367, EPB42, ERI1, EWSR1, EXTL3, FAM3D, FBXO15, FDXACB1, FKBP4, FLAD1, FRMD4B, FTL, GARNL3, GAS5, GATAD2A, GCNT3, GDF9,
GLO1, GPBP1, GPN1, GSTO2, GTF3C3, H2AC11, H2BC11, H4C13, H4C8, HEY2, HMG20A, HMGB1, HOXA3, HSP90AA1, HSPA1A, HSPA1B, HSPA1L, HSPA4, HSPA6, HSPA8, HSPB1, HSPB9, HSPD1, HSPE1, HSPE1-MOB4,
HSPH1, HYPK, ID2-AS1, ID3, IER5, IGLV11-55, IRF2BP1, ITGA2, JMJD6, JOSD1, KAT2A, KMT2A, KNTC1, LENEP, LINC00304, LINC01298, LINC02324, LOC101926907, LOC101927572, MAP1A, MATCAP2, MATR3, MBOAT7, MCU, ME1,
MED27, METTL14-DT, METTL23, MIB1, MICA, MICB, MIR3913-1, MIR4258, MIR4482, MIR5188, MIR6068, MORF4L2, MRC1, MRPL18, MRPS6, MVB12A, NAALADL2, NADK, NGDN, NKIRAS2, NKRF, NME1, NME1-NME2, NOP58, NR2F2,
NUCB1, NUDC, NUDT9, NXT2, OSR2, PAQR4, PCBD1, PCBP2, PCNA, PDXK, PEAK1, PGAM5, PGK1, PHB1, PHTF1, PLAC8, PLEKHA1, PLEKHG7, PLXDC1, PMVK, PNMA8A, PPP1R18, PRKD3, PSMD9, PSPH,
PTGES3, PTPRO, PWWP3A, QPCT, RAB39A, RAB3IP, RANGAP1, RBM12B, RBM12B-AS1, RBM12B-DT, RBM23, RBM47, RGS2, RGS7, RIGI, RMDN1, RNU5D-1, RP9P, SARAF, SENP1, SERINC4, SH3BGR, SH3BGRL2, SH3PXD2A-AS1, SHC1,
SKIC3, SLC1A3, SLC35F2, SLC44A3, SLC5A3, SLEAR, SMAD3-AS1, SNAP23, SPAG1, SPRY1, SRP72, ST13, STAT2, STAT6, STIL, STIP1, TAF7, TCP1, TDRD3, TEN1-CDK3, TERF2, THAP2, TIMM21, TMC1, TMEM144,
TP53BP1, TPR, TPT1, TRA2B, TSEN15, TTC32, TXLNA, TXNDC15, UBB, UBC, UBE2B, UBFD1, UBQLN1, UBQLN1-AS1, UPRT, USP54, USPL1, WDPCP, XPNPEP3, ZFAND2A, ZFAND2A-DT, ZNF410
